# Fixed facial expression

Organism: Homo sapiens
Source: Human Phenotype Ontology gene annotations

Genes with this phenotype in their diseases (2):
- MAPT (microtubule associated protein tau): Progressive supranuclear palsy-pure akinesia with gait freezing syndrome (ORPHA:240094, frequent)
- PIEZO2 (piezo type mechanosensitive ion channel component 2): Marden-Walker syndrome (OMIM:248700)

Identifier: HP:0005329
Synonyms: Unchanging facial expression
Parent terms: is a Decreased facial expression
